GO term: ADP-D-ribose modification-dependent protein binding
Species: Sus scrofa
Database: Gene Ontology annotations
Description: Binding to a protein upon ADP-ribosylation of the target protein.
Identifier: GO:0160002
Parent terms: is a modification-dependent protein binding
Child terms with annotated genes: poly-ADP-D-ribose modification-dependent protein binding (4)
Aspect: molecular function
Evidence codes: IEA electronic annotation

Genes annotated directly (2):
- XRCC1 (X-ray repair cross complementing 1): enables, IEA
- APLF (aprataxin and PNKP like factor): enables, IEA

Further genes annotated to more specific terms (4):
- CGAS (cyclic GMP-AMP synthase)
- CHD1L (chromodomain helicase DNA binding protein 1 like)
- HTATSF1 (HIV-1 Tat specific factor 1)
- PARP2 (poly(ADP-ribose) polymerase 2)
